microRNA set: GO0021879 forebrain neuron differentiation
Species: Homo sapiens
Database: miEAA, miRWalk GO mature

microRNAs (13):
hsa-miR-34b-3p, hsa-miR-140-5p, hsa-miR-522-3p, hsa-miR-30c-5p, hsa-miR-429, hsa-miR-34c-5p, hsa-miR-126-3p, hsa-miR-128-3p, hsa-miR-145-5p, hsa-miR-21-5p, hsa-miR-122-5p, hsa-miR-193b-3p, hsa-miR-34a-5p
